Organism: Homo sapiens
Source: Harmonizome dataset GO Biological Process Annotations 2015
Set type: biological process

Genes (48):
- ADA (adenosine deaminase)
- ADA2 (adenosine deaminase 2)
- AHCY (adenosylhomocysteinase)
- AMPD3 (adenosine monophosphate deaminase 3)
- CAT (catalase)
- DPYD (dihydropyrimidine dehydrogenase)
- ENPP4 (ectonucleotide pyrophosphatase/phosphodiesterase 4)
- GDA (guanine deaminase)
- GPX1 (glutathione peroxidase 1)
- HINT1 (histidine triad nucleotide binding protein 1)
- HPRT1 (hypoxanthine phosphoribosyltransferase 1)
- ITPA (inosine triphosphatase)
- MAPDA (N6-Methyl-AMP deaminase)
- MLYCD (malonyl-CoA decarboxylase)
- MPG (N-methylpurine DNA glycosylase)
- MUTYH (mutY DNA glycosylase)
- NT5C (5', 3'-nucleotidase, cytosolic)
- NT5C1A (5'-nucleotidase, cytosolic IA)
- NT5C2 (5'-nucleotidase, cytosolic II)
- NT5E (5'-nucleotidase ecto)
- NUDT1 (nudix hydrolase 1)
- NUDT15 (nudix hydrolase 15)
- NUDT16 (nudix hydrolase 16)
- NUDT18 (nudix hydrolase 18)
- NUDT7 (nudix hydrolase 7)
- NUDT9 (nudix hydrolase 9)
- OGG1 (8-oxoguanine DNA glycosylase)
- PDE10A (phosphodiesterase 10A)
- PDE11A (phosphodiesterase 11A)
- PDE1A (phosphodiesterase 1A)
- PDE1B (phosphodiesterase 1B)
- PDE2A (phosphodiesterase 2A)
- PDE3A (phosphodiesterase 3A)
- PDE3B (phosphodiesterase 3B)
- PDE4A (phosphodiesterase 4A)
- PDE4B (phosphodiesterase 4B)
- PDE4C (phosphodiesterase 4C)
- PDE4D (phosphodiesterase 4D)
- PDE5A (phosphodiesterase 5A)
- PDE7A (phosphodiesterase 7A)
- PDE7B (phosphodiesterase 7B)
- PDE8A (phosphodiesterase 8A)
- PDE8B (phosphodiesterase 8B)
- PNP (purine nucleoside phosphorylase)
- PRTFDC1 (phosphoribosyl transferase domain containing 1)
- SAMHD1 (SAM and HD domain containing deoxynucleoside triphosphate triphosphohydrolase 1)
- URAD (ureidoimidazoline (2-oxo-4-hydroxy-4-carboxy-5-) decarboxylase)
- XDH (xanthine dehydrogenase)

Set: purine-containing compound catabolic process
The chemical reactions and pathways resulting in the breakdown of a purine-containing compound, i.e. any compound that contains purine or a formal derivative thereof. (Gene Ontology, GO_0072523)
Link: http://amigo.geneontology.org/amigo/term/GO:0072523
